Organism: Homo sapiens
Source: ChEA3 tissue library, endocrine glands
Content: genes co-expressed with the factor in samples of this tissue

Co-expressed genes (300):
KIT, LPCAT2, OGDHL, RAP1GAP, TPO, PRR15L, GDF10, SLC25A42, OR6R1P, STXBP5L, CLCNKB, SNTA1, CDH16, TBX22, ZMAT4, COL23A1, HSP90B1, HTR1E, SBF1, GALNT18, C16orf89, HHEX, ALDH1A1, GNA14, CAPSL,
GALNT17, DIO2, ID4, HHIPL2, PRDM16, AQP4, RIOX2, CFAP46, IYD, FAM167A, SLC26A4, CPQ, SEMA3D, KDM1B, FBXL5, CRELD2, TG, ATP6V0E2, PRUNE1, PDIA4, INHBC, GRIK4, USP20, HYOU1, SLC20A2,
CORO6, SNX4, KSR1, AP000351.13, HLF, SETD3, EPB41L4B, TOM1L2, ELMO1, ERO1B, SLC4A4, LIPG, AKT2, IFT140, PLEKHH1, MINDY1, CTD-2182N23.1, NALF2, KCTD15, BANF2, LGI3, MMP15, HSD17B4, MTCH1, EDN3,
BMP8B, C2CD5, SLC1A1, FBF1, SELENOV, KCTD10, FOXE1, PGF, PDE8B, CD24, MBD2, SLC26A7, PAX8, CFAP43, SYTL3, DPY19L2, UBTF, WDR72, ADD3, TMT1A, TTYH2, TSC2, RRBP1, GOLGA8N, HIRA,
FCGBP, ZDHHC1, GLT8D2, AIF1L, IRS4, SORBS2, TMEM171, SYT13, WSCD2, BBOX1, TSHR, GLUL, CNDP2, SMOC2, ARHGAP6, CIRBP, SCN4B, BMP8A, PAN2, ARMC8P1, VEGFA, COL9A3, SCUBE3, INPP5J, PARP8,
ADM2, DMKN, SDC2, OXCT2, ADIG, RIBC1, SORT1, PEBP4, CA4, MCCC2, CNTN3, DIO1, ATOH8, KLK15, IGFBPL1, HHAT, ISM1, HHATL, ACOX2, KRT71, CKB, NUPR1, REEP5, HSD17B3, TEX2,
BMP7, GOLGA8Q, MATN2, SLC25A29, CERS4, MAJIN, ZMIZ1, KLHL14, NDFIP1, PLA2G4F, DLG3, TACC2, SLCO2A1, PPIL2, SLC26A9, ZSCAN18, RGS14, AHCYL2, RALGPS1, RCBTB2, OR14A16, ZNF76, RSPH1, ADGRG1, CWH43,
CANX, EPHA3, KDM4B, SLC35D2, RP4-816N1.8, CALR, TMEM50B, CEP70, ANGPTL1, GJD3, USP11, PDIA6, CYBRD1, CAMK1D, PRDM11, HGD, TPMT, ENTREP1, CSGALNACT1, FAAH, SLC5A5, PFKFB2, SLC5A8, PDE1A, PARM1,
AC009237.17, AC009238.7, ENPP5, MORN1, HSPA5, HAS3, TRIM2, CTD-3116E22.6, CYTH3, OXCT2P1, SPEF1, CACNA1I, PDIA3, BEND7, SDF2L1, SDK2, RORC, VIT, CLIC3, OR2T8, ABCA2, SGCD, GFRA2, DRC3, RP11-787D11.1,
PNPO, CDH5, LRRC75B, MC1R, RP11-529A4.4, LINGO2, CUX1, SPARCL1, RP11-1348G14.6, RCAN2, QRICH2, ECHDC2, IL22RA1, TCEA1P3, VIPR1, LRRC2, TMEM59, CARTPT, MBTPS1, ID1, MBIP, GOLGA8J, TXNL1, EBF2, BFSP1,
KCNAB1, ZPBP, FZD1, ACAD8, PGD, TDRD5, THSD7B, MCF2L, RP4-669P10.19, BCL2, TMEM178B, BANK1, IQGAP2, EBF3, CSDE1, EIF4G3, FAM184A, ZMAT1, CREB3L2, CABIN1, AFAP1L2, INTS10, TCFL5, PRAG1, IRX6,
FGFR2, APBB2, FAM181A, ITM2A, POLI, TAPBPL, FMNL3, PLEKHG4B, WDR19, CTD-2027I19.2, ALDH18A1, STK25, CYB5D1, FUBP3, RPL39P3, TNN, KATNAL2, UBE2O, RP11-57G22.1, DDX24, IPCEF1, ARHGAP24, AP3B1, PTPRA, RBM11

Transcription factor: CUX2 (cut like homeobox 2)
